negative regulation of wound healing
Homo sapiens, Harmonizome dataset GO Biological Process Annotations 2023

Any process that decreases the rate, frequency, or extent of the series of events that restore integrity to a damaged tissue, following an injury. (Gene Ontology, GO_0061045)

Link: http://amigo.geneontology.org/amigo/term/GO_0061045
Set type: biological process
Association: gene-biological process associations from curated gene annotations
Measurement: association by literature curation

Genes (29):
- KNG1 (kininogen 1)
- THBD (thrombomodulin)
- SERPINE1 (serpin family E member 1)
- APCS (amyloid P component, serum)
- MMRN1 (multimerin 1)
- CD109 (CD109 molecule)
- AJAP1 (adherens junctions associated protein 1)
- CLASP1 (cytoplasmic linker associated protein 1)
- PROC (protein C, inactivator of coagulation factors Va and VIIIa)
- TFPI (tissue factor pathway inhibitor)
- PTEN (phosphatase and tensin homolog)
- VTN (vitronectin)
- MYOZ1 (myozenin 1)
- APOH (apolipoprotein H)
- APOE (apolipoprotein E)
- SERPINE2 (serpin family E member 2)
- CLASP2 (cytoplasmic linker associated protein 2)
- PHLDB2 (pleckstrin homology like domain family B member 2)
- CLDN3 (claudin 3)
- ADTRP (androgen dependent TFPI regulating protein)
- CLDN19 (claudin 19)
- SLC12A2 (solute carrier family 12 member 2)
- EPPK1 (epiplakin 1)
- ALOX5 (arachidonate 5-lipoxygenase)
- CRK (CRK proto-oncogene, adaptor protein)
- TNF (tumor necrosis factor)
- CASK (calcium/calmodulin dependent serine protein kinase)
- EDN1 (endothelin 1)
- FGF2 (fibroblast growth factor 2)
